aortic aneurysm
Mus musculus (genes given as human orthologs), Harmonizome dataset MPO Gene-Phenotype Associations

An aortic disease that is characterized by an enlargement (dilation) of the aorta to greater than 1.5 times normal size. (Human Disease Ontology, DOID_3627)

Link: http://www.informatics.jax.org/searches/Phat.cgi?id=MP:0006278
Set type: phenotype
Association: gene-phenotype associations from phenotyping studies of knockout mice
Measurement: association by various assays depending on phenotype

Genes (14):
ATP7A, EFEMP2, FBN1, KLF15, LOX, MMP9, MRTFB, MUS81, PKD1, TGFB2, TGFBR1, TGFBR2, TIMP1, TIMP3
